TAF4 (Homo sapiens): relations recorded in curated interaction databases

TAF4 interacts with AHR (BIND/BioGRID/HPRD) [PMID 15641800]; AK6 (HPRD) [PMID 11406595, 11564863, 12601814]; ANAPC1 (BioGRID) [PMID 26344197]; ANAPC13 (BioGRID) [PMID 26344197]; ANAPC7 (BioGRID) [PMID 26344197]; ANO7 (BioGRID) [PMID 32176628]; ASH2L (BioGRID) [PMID 35831314]; ATF7 (BIND/BioGRID/HPRD) [PMID 15735663]; ATXN3 (BioGRID) [PMID 30994454]; BRD2 (BioGRID) [PMID 31753913]; BRD3 (BioGRID) [PMID 30554943, 31753913]; BRD4 (BioGRID) [PMID 31239290, 32416067]; CBFB (BioGRID) [PMID 31253590]; CBX5 (BioGRID) [PMID 11959914]; CD274 (BioGRID) [PMID 36376293]; CDC16 (BioGRID) [PMID 26344197]; CDC23 (BioGRID) [PMID 26344197]; CDC27 (BioGRID) [PMID 26344197]; CDCA5 (BioGRID) [PMID 31010829]; CDK7 (IntAct/BioGRID) [PMID 29568061]; CHERP (BioGRID) [PMID 24981860]; CIC (BioGRID) [PMID 29844126]; CREB1 (BioGRID) [PMID 15703171]; CREB3 (IntAct/DIP) [PMID 17483474]; CREBZF (IntAct/DIP) [PMID 17483474].
TAF4 interacts with CREM (BioGRID/HPRD) [PMID 10409662]; DYRK2 (IntAct/BioGRID) [PMID 32707033]; EGFR (BioGRID) [PMID 24797263]; ELAVL1 (BioGRID) [PMID 19322201]; ELF1 (IntAct/BioGRID) [PMID 35140242]; ELF4 (IntAct/BioGRID) [PMID 35140242]; ELK3 (IntAct/BioGRID) [PMID 35140242]; EPB41L3 (BioGRID) [PMID 24981860]; ESR1 (IntAct/BioGRID) [PMID 31527615, 33731348]; ESR2 (BioGRID) [PMID 29509190]; ETV3 (IntAct/BioGRID) [PMID 35140242]; EWSR1 (BioGRID) [PMID 24999758]; FBXO38 (BioGRID) [PMID 30804394]; FBXO6 (BioGRID) [PMID 22268729]; FEV (IntAct/BioGRID) [PMID 35140242]; GTF2A1 (BioGRID) [PMID 17643375]; GTF2A2 (BioGRID) [PMID 11564872]; GTF2F2 (BioGRID) [PMID 10373431]; H2AZ1 (BioGRID) [PMID 28242625]; H3-3A (BioGRID) [PMID 36089195]; H3-3B (BioGRID) [PMID 36089195]; H3-4 (BioGRID) [PMID 17884155, 20850016]; H3C1 (IntAct/BioGRID) [PMID 26527279, 29568061]; H3C10 (IntAct/BioGRID) [PMID 26527279, 29568061]; H3C11 (IntAct/BioGRID) [PMID 26527279, 29568061].
TAF4 interacts with H3C12 (IntAct/BioGRID) [PMID 26527279, 29568061]; H3C2 (IntAct/BioGRID) [PMID 26527279, 29568061]; H3C3 (IntAct/BioGRID) [PMID 26527279, 29568061]; H3C4 (IntAct/BioGRID) [PMID 26527279, 29568061]; H3C6 (IntAct/BioGRID) [PMID 26527279, 29568061]; H3C7 (IntAct/BioGRID) [PMID 26527279, 29568061]; H3C8 (IntAct/BioGRID) [PMID 26527279, 29568061]; H4C1 (BioGRID) [PMID 30804502]; H4C11 (BioGRID) [PMID 30804502]; H4C12 (BioGRID) [PMID 30804502]; H4C13 (BioGRID) [PMID 30804502]; H4C14 (BioGRID) [PMID 30804502]; H4C15 (BioGRID) [PMID 30804502]; H4C16 (BioGRID) [PMID 30804502]; H4C2 (BioGRID) [PMID 30804502]; H4C3 (BioGRID) [PMID 30804502]; H4C4 (BioGRID) [PMID 30804502]; H4C5 (BioGRID) [PMID 30804502]; H4C6 (BioGRID) [PMID 30804502]; H4C8 (BioGRID) [PMID 30804502]; H4C9 (BioGRID) [PMID 30804502]; HAPSTR1 (BioGRID) [PMID 35776542]; HCFC1 (BioGRID) [PMID 35831314]; HNF4A (IntAct/BioGRID) [PMID 35140242]; HNRNPL (BioGRID) [PMID 28611215].
TAF4 interacts with HTT (BIND/IntAct/BioGRID/HPRD) [PMID 11988536, 30994454]; IFI16 (BioGRID) [PMID 31665637]; IKZF1 (BioGRID) [PMID 35583604]; IKZF3 (BioGRID) [PMID 35583604]; IMPDH2 (BioGRID) [PMID 35831314]; JUN (IntAct/BioGRID) [PMID 20557936]; KAT2A (IntAct/BioGRID/HPRD) [PMID 10373431, 11406595]; KAT2B (HPRD) [PMID 11564863, 12601814]; KIFAP3 (IntAct/BioGRID) [PMID 26496610]; KLF15 (IntAct/BioGRID) [PMID 35140242]; KLF16 (IntAct/BioGRID) [PMID 35140242]; KLF8 (IntAct/BioGRID) [PMID 35140242]; LATS1 (BioGRID) [PMID 35941108]; LRRK2 (IntAct) [PMID 23075850]; LTN1 (BioGRID) [PMID 29540532]; MAGEA9 (BioGRID) [PMID 33961781]; MAGEA9B (BioGRID) [PMID 33961781]; MAP1LC3B (BioGRID) [PMID 31006538]; MED26 (IntAct/BioGRID) [PMID 21729782]; NAP1L4 (BioGRID) [PMID 26344197]; NCL (BioGRID) [PMID 26344197]; NFIX (IntAct/BioGRID) [PMID 35140242]; NFYC (IntAct/BioGRID) [PMID 35140242]; NLE1 (BioGRID) [PMID 37689310]; NR2C2 (BioGRID) [PMID 30463901].
TAF4 interacts with NUP43 (BioGRID) [PMID 37689310]; NUP50 (BioGRID) [PMID 26186194]; PHIP (BioGRID) [PMID 31753913]; PML (BioGRID) [PMID 34795231]; PNKP (BioGRID) [PMID 30994454]; POLR2A (BioGRID) [PMID 30994454]; PRMT1 (BioGRID) [PMID 34728620]; PRNP (BioGRID) [PMID 36543142]; RBBP5 (BioGRID) [PMID 35831314]; RHOH (BioGRID) [PMID 31871319]; RIGI (BioGRID) [PMID 32513696]; RIPK1 (IntAct/BioGRID) [PMID 31980649]; RNF113A (BioGRID) [PMID 35819319]; RNPS1 (BioGRID) [PMID 33961781]; ROCK1 (BioGRID) [PMID 24981860]; RUVBL1 (BioGRID) [PMID 35831314]; RUVBL2 (BioGRID) [PMID 35831314]; SF3A1 (BioGRID) [PMID 24981860]; SF3A3 (BioGRID) [PMID 24981860]; SF3B3 (BioGRID/HPRD) [PMID 11406595, 12601814]; SMCHD1 (BioGRID) [PMID 24981860]; SNRNP40 (BioGRID) [PMID 37689310]; SOX6 (BioGRID) [PMID 23884650]; SP1 (BioGRID/HPRD) [PMID 9742090, 11988536]; SPATA25 (BioGRID) [PMID 33961781].
TAF4 interacts with SPHK1 (IntAct) [PMID 25216046]; SUPT3H (IntAct/BioGRID/HPRD) [PMID 10373431, 11406595, 11564863, 12601814]; TADA2A (HPRD) [PMID 10373431]; TADA3 (IntAct/HPRD) [PMID 10373431, 11406595]; TAF1 (DIP/BioGRID/HPRD) [PMID 11564863, 11564872, 14580349, 22939629, 23292512, 26344197 and 3 more]; TAF10 (IntAct/DIP/BioGRID/HPRD) [PMID 9603525, 10373431, 11406595, 12601814, 14580349, 17643375 and 4 more]; TAF11 (DIP/BioGRID) [PMID 23292512, 29111974]; TAF12 (BIND/IntAct/DIP/BioGRID/HPRD) [PMID 9603525, 10594036, 11406595, 11564863, 11564872, 12237304 and 5 more]; TAF13 (DIP/BioGRID) [PMID 17643375, 22939629, 23292512]; TAF15 (BioGRID) [PMID 35831314]; TAF1L (BioGRID) [PMID 22939629]; TAF2 (IntAct/HPRD) [PMID 10373431, 11406595, 11564863, 12601814, 14580349]; TAF3 (DIP/BioGRID) [PMID 22939629, 23292512, 33961781]; TAF5 (IntAct/DIP/BioGRID/HPRD) [PMID 9603525, 10373431, 11406595, 11564863, 12601814, 14580349 and 2 more]; TAF5L (IntAct/HPRD) [PMID 10373431, 11406595, 12601814]; TAF6 (IntAct/DIP/BioGRID/HPRD) [PMID 9603525, 11406595, 11564863, 12601814, 14580349, 22939629 and 2 more]; TAF6L (HPRD) [PMID 11406595, 12601814]; TAF7 (IntAct/DIP/BioGRID/HPRD) [PMID 9603525, 11564863, 14580349, 22939629, 23292512, 26344197 and 1 more]; TAF7L (IntAct/BioGRID) [PMID 28514442, 33961781]; TAF8 (IntAct/DIP/BioGRID/HPRD) [PMID 11564872, 14580349, 23292512, 26186194, 28514442, 33961781]; TAF9 (IntAct/DIP/BioGRID/HPRD) [PMID 11406595, 11564863, 12601814, 22939629, 23292512, 26344197]; TAF9B (BioGRID) [PMID 22939629, 26344197]; TBP (IntAct/DIP/BioGRID/HPRD) [PMID 8858156, 9153318, 9311784, 9603525, 9674425, 10373431 and 8 more]; TBPL1 (BioGRID) [PMID 17643375]; TCF12 (BioGRID) [PMID 15333839].
TAF4 interacts with TCF3 (IntAct/DIP) [PMID 17483474]; TERF2IP (BioGRID) [PMID 34079125]; TIPARP (BioGRID) [PMID 35439318]; TLE3 (BioGRID) [PMID 37689310]; TP53 (BioGRID) [PMID 35831314]; TRIM21 (BioGRID) [PMID 24981860]; TRIM28 (BioGRID) [PMID 35831314]; TRRAP (IntAct/BioGRID/HPRD) [PMID 10373431, 11406595, 11564863, 12601814, 18418385, 22939629]; U2SURP (BioGRID) [PMID 24981860]; VIRMA (BioGRID) [PMID 29507755]; WDR5 (IntAct/BioGRID) [PMID 15960975, 35831314]; YWHAE (BioGRID) [PMID 23472066]; YY1 (IntAct/BioGRID) [PMID 35140242]; ZCCHC10 (BioGRID) [PMID 33961781]; ZRANB1 (BioGRID) [PMID 35944360].
TAF4 is affected by zinc atom (IntAct) [PMID 9603525, 10373431, 10591645, 11406595, 14681455, 15115762 and 2 more].
TAF4 is in a complex with ASH2L (CORUM) [PMID 15960975]; ATXN7 (IntAct/CORUM) [PMID 9603525, 10373431, 10591645, 11406595, 12601814, 14681455 and 4 more]; ATXN7L3 (IntAct) [PMID 9603525, 10373431, 10591645, 11406595, 14681455, 15115762 and 2 more]; C17orf49 (CORUM) [PMID 15960975]; CHD8 (CORUM) [PMID 15960975]; E2F6 (CORUM) [PMID 15960975]; ENY2 (IntAct) [PMID 9603525, 10373431, 10591645, 11406595, 14681455, 15115762 and 2 more]; GTF2A1 (CORUM) [PMID 2247058]; GTF2A2 (CORUM) [PMID 2247058]; GTF2B (CORUM) [PMID 2247058]; HCFC1 (CORUM) [PMID 15960975]; HSPA4 (CORUM) [PMID 15960975]; INO80C (CORUM) [PMID 15960975]; KANSL1 (CORUM) [PMID 15960975]; KAT2A (IntAct/CORUM) [PMID 9603525, 10373431, 10591645, 11406595, 12601814, 14681455 and 4 more]; KAT8 (CORUM) [PMID 15960975]; KMT2A (CORUM) [PMID 15960975]; LAS1L (CORUM) [PMID 15960975]; MCRS1 (CORUM) [PMID 15960975]; MGAM (CORUM) [PMID 15960975]; PELP1 (CORUM) [PMID 15960975]; PHF20 (CORUM) [PMID 15960975]; PRPF31 (CORUM) [PMID 15960975]; RBBP5 (CORUM) [PMID 15960975]; RNF2 (CORUM) [PMID 15960975].
TAF4 is in a complex with RUVBL1 (CORUM) [PMID 15960975]; SENP3 (CORUM) [PMID 15960975]; SF3B3 (CORUM) [PMID 9603525, 10373431, 10591645, 12601814, 15115762, 15899866]; SUPT3H (IntAct/CORUM) [PMID 9603525, 10373431, 10591645, 11406595, 12601814, 14681455 and 4 more]; TADA3 (IntAct/CORUM) [PMID 9603525, 10373431, 10591645, 11406595, 12601814, 14681455 and 4 more]; TAF1 (IntAct/CORUM) [PMID 2247058, 7729427, 8663456, 8858156, 8890175, 9603525 and 15 more]; TAF10 (IntAct/CORUM) [PMID 2247058, 7729427, 8663456, 8858156, 8890175, 9603525 and 19 more]; TAF11 (IntAct/CORUM) [PMID 2247058, 7729427, 8663456, 8858156, 8890175, 9603525 and 14 more]; TAF12 (IntAct/CORUM) [PMID 2247058, 7729427, 8663456, 8858156, 8890175, 9603525 and 19 more]; TAF13 (IntAct/CORUM) [PMID 2247058, 7729427, 8858156, 8890175, 9603525, 9695952 and 11 more]; TAF15 (CORUM) [PMID 8890175]; TAF2 (IntAct/CORUM) [PMID 2247058, 9603525, 9695952, 9836642, 10373431, 10591645 and 16 more]; TAF3 (IntAct/CORUM) [PMID 2247058, 9695952, 12237304, 14681455, 16531235, 19308322 and 5 more]; TAF4B (CORUM) [PMID 8858156]; TAF5 (IntAct/CORUM) [PMID 2247058, 7729427, 8663456, 8858156, 8890175, 9603525 and 20 more]; TAF5L (IntAct/CORUM) [PMID 9603525, 10373431, 10591645, 11406595, 12601814, 14681455 and 4 more]; TAF6 (IntAct/CORUM) [PMID 2247058, 7729427, 8663456, 8858156, 8890175, 9603525 and 21 more]; TAF6L (CORUM) [PMID 9603525, 10373431, 10591645, 12601814, 15115762, 15899866]; TAF7 (IntAct/CORUM) [PMID 2247058, 7729427, 8663456, 8858156, 8890175, 9603525 and 19 more]; TAF8 (IntAct) [PMID 9695952, 12237304, 14681455, 16531235, 19308322, 23292512 and 4 more]; TAF9 (IntAct/CORUM) [PMID 2247058, 7729427, 8663456, 8858156, 8890175, 9603525 and 21 more]; TAF9B (CORUM) [PMID 15899866]; TBP (IntAct/CORUM) [PMID 2247058, 7729427, 8663456, 8858156, 8890175, 9603525 and 14 more]; TEX10 (CORUM) [PMID 15960975]; TRRAP (IntAct/CORUM) [PMID 9603525, 10373431, 10591645, 11406595, 12601814, 14681455 and 4 more].
TAF4 is in a complex with USP22 (IntAct) [PMID 9603525, 10373431, 10591645, 11406595, 14681455, 15115762 and 2 more]; WDR5 (CORUM) [PMID 15960975].